Relations of Homo sapiens BRINP3 in curated interaction databases, through Pathway Commons

BRINP3 interacts with ATG2B (IntAct/BioGRID) [PMID 28514442, 33961781]; BRINP2 (IntAct/BioGRID) [PMID 28514442, 33961781]; BUB1 (IntAct/BioGRID) [PMID 28514442, 33961781]; C1orf54 (BioGRID) [PMID 33961781]; CCDC88A (IntAct/BioGRID) [PMID 28514442]; DHFR2 (IntAct/BioGRID) [PMID 28514442, 33961781]; DNAJB9 (IntAct/BioGRID) [PMID 28514442, 33961781]; EDEM2 (IntAct/BioGRID) [PMID 28514442, 33961781]; FAT1 (IntAct/BioGRID) [PMID 28514442, 33961781]; HGS (BioGRID) [PMID 19019082]; KIAA0232 (IntAct/BioGRID) [PMID 28514442, 33961781]; LRP5 (IntAct/BioGRID) [PMID 28514442, 33961781]; NRP2 (IntAct/BioGRID) [PMID 28514442, 33961781]; PDGFRA (BioGRID) [PMID 33961781]; PSCA (BioGRID) [PMID 33961781]; RHOU (BioGRID) [PMID 26598620]; SCGB2A2 (BioGRID) [PMID 33961781]; SENP1 (BioGRID) [PMID 33961781]; STIM2 (IntAct/BioGRID) [PMID 28514442, 33961781]; TUBA1A (IntAct/BioGRID) [PMID 28514442, 33961781]; TUBA1C (BioGRID) [PMID 33961781]; TUBA4A (IntAct/BioGRID) [PMID 28514442, 33961781]; TXNDC15 (IntAct/BioGRID) [PMID 28514442, 33961781]; ZNG1A (IntAct/BioGRID) [PMID 28514442, 33961781].